# CAMKK2 (calcium/calmodulin dependent protein kinase kinase 2)

Organism: Homo sapiens
Source: KEA3, Cheng.KSIN library
Content: kinase-substrate interactions compiled by Cheng and colleagues

Substrates (10):
TUFM, CAMKK1, RAP1A, PRKACA, PRKAR1A, TRIP10, CDK16, NEUROD1, PIK3C3, PRKAA1
